GO term: chromatin
Species: Drosophila melanogaster
Database: Gene Ontology annotations
Description: The ordered and organized complex of DNA, protein, and sometimes RNA, that forms the chromosome.
Identifier: GO:0000785
Parent terms: is a cellular anatomical structure; part of chromosome
Child terms with annotated genes: histone acetyltransferase complex (76); nucleosome (119); euchromatin (64); heterochromatin (59); nucleolar chromatin (1); HULC complex (2); Set3 complex (1); FACT complex (2); dosage compensation complex (8); CENP-A containing chromatin (1); Rpd3L-Expanded complex (1); SWI/SNF superfamily-type complex (60); Sin3-type complex (12)
Aspect: cellular component
Evidence codes: IBA biological aspect of ancestor; IDA direct assay; IEA electronic annotation; IMP mutant phenotype; ISM sequence model; ISS sequence or structural similarity; NAS non-traceable author statement

Genes annotated directly (143):
- Hsf (Heat shock factor): located in, IDA PMID:15998452
- Kdm3 (Lysine demethylase 3): is active in, IBA | located in, IDA PMID:25170156
- His3:CG33803 (histone H3): located in, IDA PMID:19995906; IEA
- mod(mdg4) (modifier of mdg4): located in, IDA PMID:30718365; IMP PMID:7664338
- Isha (Insulator su(Hw) mRNA adaptor): located in, IDA PMID:35708663
- wge (winged eye): located in, IDA PMID:16247005
- borr (borealin-related): located in, IDA PMID:16224046
- His3:CG33857 (histone H3): located in, IDA PMID:19995906; IEA
- aly (always early): located in, IDA PMID:11076766; IDA PMID:17360778
- His3:CG33848 (histone H3): located in, IDA PMID:19995906; IEA
- e(y)2 (enhancer of yellow 2): located in, IDA PMID:17643381
- CrebA (Cyclic-AMP response element binding protein A): located in, IDA PMID:23578928
- CG11504 (uncharacterized protein): is active in, IDA PMID:40499548
- Bx42 (Bx42): located in, NAS PMID:12204255
- His3:CG33845 (histone H3): located in, IDA PMID:19995906; IEA
- Caf1-180 (Chromatin assembly factor 1, p180 subunit): is active in, IBA | located in, IDA PMID:11533245
- upSET (upSET): located in, IDA PMID:23798402
- SC35 (SR family splicing factor SC35): located in, IDA PMID:10984439
- Sirt6 (Sirtuin 6): located in, IDA PMID:35091469
- His3:CG33851 (histone H3): located in, IDA PMID:19995906; IEA
- Clamp (Chromatin-linked adaptor for MSL proteins): is active in, IDA PMID:27995349 | located in, IDA PMID:30718365; IEA
- Hrb87F (Heterogeneous nuclear ribonucleoprotein at 87F): located in, IDA PMID:10984439
- Caf1-105 (Chromatin assembly factor 1, p105 subunit): located in, IDA PMID:11533245
- Top1 (Topoisomerase 1): located in, IDA PMID:20862310
- Sin3A (Sin3A): is active in, IBA | located in, IDA PMID:11080159
- Mst77Y-7 (Male-specific transcript 77Y 7): located in, ISS PMID:19897751
- pps (protein partner of snf): located in, IDA PMID:20221253
- Pp2A-29B (Protein phosphatase 2A at 29B): is active in, IDA PMID:32966759
- ball (ballchen): located in, IDA PMID:15078818
- rhi (rhino): located in, ISS PMID:22737079
- Skadu (skadu): located in, ISS PMID:22737079
- sqd (squid): is active in, IBA | located in, IDA PMID:10984439
- rump (rumpelstiltskin): located in, IDA PMID:10984439
- His3:CG33827 (histone H3): located in, IDA PMID:19995906; IEA
- dwg (deformed wings): located in, IDA PMID:12629048
- PCNA (Proliferating cell nuclear antigen): located in, IDA PMID:17087725
- ph-p (polyhomeotic proximal): located in, NAS PMID:28778878
- HP1e (Heterochromatin Protein 1e): located in, IDA PMID:26151671; ISS PMID:22737079
- Lpt (Lost PHDs of trr): located in, IDA PMID:23707261
- Golgin97 (Golgin 97): located in, IDA PMID:16882688
- piwi (P-element induced wimpy testis): located in, IDA PMID:23392610
- Sce (Sex combs extra): located in, IDA (existence overlaps meiotic G2 phase) PMID:14669021; NAS PMID:28778878
- stil (stand still): located in, IDA (existence overlaps oogenesis) PMID:10101125
- ProtA (Protamine A): located in, IDA PMID:15988027
- Trl (Trithorax-like): is active in, IDA PMID:40499548
- HmgD (High mobility group protein D): located in, IDA PMID:8168480; IEA
- MED26 (Mediator complex subunit 26): located in, IDA PMID:26624996
- His3:CG31613 (histone H3): located in, IDA PMID:19995906; IEA
- PCNA2 (Proliferating cell nuclear antigen 2): located in, IDA PMID:17087725
- mts (microtubule star): is active in, IDA PMID:32966759
- Ino80 (INO80 complex subunit): located in, IDA PMID:20545766
- Rbf (Retinoblastoma-family protein): is active in, IBA | located in, IDA PMID:15479636
- dmt (dalmatian): located in, IDA PMID:17412918
- BigH1 (Histone H1 variant BigH1): located in, IDA PMID:24055651
- CG9890 (uncharacterized protein): located in, IDA PMID:33456983
- MBD-R2 (MBD-R2): located in, IDA PMID:25310983
- E(z) (Enhancer of zeste): located in, NAS PMID:12408863
- topi (matotopetli): located in, IDA PMID:17360778
- Mau2 (Mau2 sister chromatid cohesion factor): is active in, IBA | located in, ISS
- CG14618 (uncharacterized protein): located in, IDA PMID:38155219
- E2f2 (E2F transcription factor 2): located in, IDA PMID:15479636
- tna (tonalli): is active in, IDA PMID:23620817; IBA
- Cap-D2 (CAP-D2 condensin subunit): located in, IDA PMID:23637630
- mip120 (Myb-interacting protein 120): located in, IDA PMID:15479636
- pho (pleiohomeotic): is active in, IBA | located in, IDA PMID:10433918
- RecQ4 (RecQ4 helicase): located in, IDA PMID:18755177
- vrs (versager): located in, IDA
- zld (zelda): located in, IDA PMID:16525017
- Arp6 (Actin-related protein 6): located in, IDA PMID:9378752
- Mst77F (Male-specific transcript 77F): located in, IDA PMID:20138392; IDA PMID:27810970
- His3:CG33839 (histone H3): located in, IDA PMID:19995906; IEA
- His3:CG33818 (histone H3): located in, IDA PMID:19995906; IEA
- MED22 (Mediator complex subunit 22): located in, IDA PMID:26624996
- HDAC1 (Histone deacetylase 1): located in, IDA PMID:11080159
- His3:CG33815 (histone H3): located in, IDA PMID:19995906; IEA
- glu (gluon): located in, IDA PMID:11267866
- Caf1-55 (Chromatin assembly factor 1, p55 subunit): located in, IDA PMID:11533245
- mip130 (Myb-interacting protein 130): located in, IDA PMID:15479636
- Su(z)2 (Suppressor of zeste 2): located in, NAS PMID:28778878
- Rtf1 (Rtf1): located in, IMP PMID:16882721
- ph-d (polyhomeotic distal): located in, NAS PMID:28778878
- Asx (Additional sex combs): located in, IDA PMID:30258054; IDA PMID:9477319
- CG11788 (uncharacterized protein): is active in, IBA | located in, ISS
- Su(Tpl) (Suppressor of Triplolethal): is active in, IDA PMID:18562276
- His3:CG33806 (histone H3): located in, IDA PMID:19995906; IEA
- Iswi (Imitation SWI): is active in, IBA | located in, IDA PMID:18454204; IDA PMID:19995906
- JIL-1 (JIL-1 kinase): located in, IDA PMID:11371341; IDA PMID:16339185
- His3:CG33836 (histone H3): located in, IDA PMID:19995906; IEA
- Cp190 (Centrosomal protein 190kD): located in, IDA PMID:30718365; IDA PMID:38769058
- His3:CG33842 (histone H3): located in, IDA PMID:19995906; IEA
- tbrd-2 (testis-specifically expressed bromodomain containing protein-2): located in, IDA PMID:25652540
- mle (maleless): located in, IDA PMID:8288132
- His3:CG33833 (histone H3): located in, IDA PMID:19995906; IEA
- His3:CG33860 (histone H3): located in, IDA PMID:19995906; IEA
- Df31 (Decondensation factor 31): located in, IDA PMID:11112688
- dind (diamond): located in, IDA PMID:30120539
- Cap-G (Chromosome associated protein G): located in, IDA PMID:23637630
- His3:CG33854 (histone H3): located in, IDA PMID:19995906; IEA
- ash1 (absent, small, or homeotic discs 1): located in, IDA PMID:23580551
- SMC2 (Structural maintenance of chromosomes 2): is active in, IBA | located in, IDA PMID:23637630
- BEAF-32 (Boundary element-associated factor of 32kD): located in, IDA PMID:7781065
- His3:CG33824 (histone H3): located in, IDA PMID:19995906; IEA
- wuc (Wake-up-call): located in, IDA PMID:21570388
- sage (salivary gland-expressed bHLH): located in, IDA PMID:23578928
- sens (senseless): located in, IDA PMID:23578928
- Tpl94D (Transition protein-like 94D): located in, ISM PMID:17452629
- ProtB (Protamine B): located in, IDA PMID:15988027; IDA PMID:27810970; IDA PMID:34478447
- bon (bonus): located in, IDA PMID:24172131
- His3:CG33866 (histone H3): located in, IDA PMID:19995906; IEA
- Nup50 (Nucleoporin 50kD): located in, IMP PMID:20144760
- su(Hw) (suppressor of Hairy wing): located in, IDA PMID:17643381; IDA PMID:2850261; IDA PMID:30718365; IEA
- His3:CG33812 (histone H3): located in, IDA PMID:19995906; IEA
- Nup62 (Nucleoporin 62kD): located in, IMP PMID:20144760
- ord (orientation disruptor): located in, IDA (existence overlaps meiotic G2 phase) PMID:14669021
- mbo (members only): located in, IDA PMID:20144761; IMP PMID:20144761
- mei-P22 (meiotic P22): located in, IDA PMID:21383963
- Sirt7 (Sirtuin 7): is active in, IBA | located in, IEA
- Nup98-96 (Nucleoporin 98-96kD): located in, IMP PMID:20144760; IDA PMID:20144761; IMP PMID:20144761; IDA PMID:25310983
- jumu (jumeau): located in, IDA PMID:17412918
- wapl (wings apart-like): located in, IDA PMID:23034634
- caly (calypso): located in, IDA PMID:20436459; IDA PMID:30258054
- HP1Lcsd (Heterochromatin Protein 1L chromoshadow domain): located in, ISS PMID:22737079
- HP1D3csd (Heterochromatin Protein 1D3 chromoshadow domain): located in, ISS PMID:22737079
- barr (barren): located in, IDA PMID:17318635
- tomb (tombola): located in, IDA PMID:17360778
- lncRNA:Hsromega (Heat shock RNA omega): located in, IDA PMID:10984439
- His3:CG33821 (histone H3): located in, IDA PMID:19995906; IEA
- Haspin (haspin): located in, IMP PMID:32750047
- Ravus (ravus): located in, IDA PMID:11902679
- trem (trade embargo): located in, IDA PMID:21383963
- His3:CG33809 (histone H3): located in, IDA PMID:19995906; IEA
- HP6 (Heterochromatin protein 6): located in, ISS PMID:22737079
- Oxp (Oxpecker): located in, ISS PMID:22737079
- CG1603 (uncharacterized protein): is active in, IDA PMID:38769058
- Psc (Posterior sex combs): located in, NAS PMID:28778878
- His3:CG33830 (histone H3): located in, IDA PMID:19995906; IEA
- HnRNP-K (Heterogeneous nuclear ribonucleoprotein K): located in, IDA PMID:10984439
- Pc (Polycomb): is active in, IBA | located in, IDA PMID:16272126; NAS PMID:28778878
- Mst77Y-13 (Male-specific transcript 77Y 13): located in, ISS PMID:19897751
- eco (Establishment of cohesion): is active in, IBA | located in, ISS
- His3:CG33863 (histone H3): located in, IDA PMID:19995906; IEA
- Sec13 (Secretory 13): located in, IDA PMID:20144761; IMP PMID:20144761
- Su(z)12 (Su(z)12): located in, NAS PMID:12408863

Genes annotated directly: is active in, IBA (63):
- akirin (akirin)
- asf1 (anti-silencing factor 1)
- bi (bifid)
- brm (brahma)
- byn (brachyenteron)
- CG14130 (uncharacterized protein)
- CG3708 (uncharacterized protein)
- CG42830 (uncharacterized protein)
- CG4744 (uncharacterized protein)
- Chd1 (Chromodomain-helicase-DNA-binding protein 1)
- Chd3 (Chd3)
- chm (chameau)
- cocoon (cocoon)
- da (daughterless)
- Doc1 (Dorsocross1)
- Doc2 (Dorsocross2)
- Doc3 (Dorsocross3)
- eg (eagle)
- enok (enoki mushroom)
- ERR (estrogen-related receptor)
- Etl1 (Etl1)
- Fkbp39 (FK506-binding protein 39kD)
- fs(1)h (female sterile (1) homeotic)
- G9a (G9a)
- H15 (H15)
- Hira (hira)
- Hr4 (Hormone receptor 4)
- Jarid2 (Jumonji, AT rich interactive domain 2)
- Kdm4A (Lysine demethylase 4A)
- Kdm4B (Lysine demethylase 4B)
- Kdm5 (Lysine demethylase 5)
- kis (kismet)
- kni (knirps)
- knrl (knirps-like)
- mam (mastermind)
- MESR4 (Misexpression suppressor of ras 4)
- Mi-2 (Mi-2)
- mid (midline)
- mil (milkah)
- Mnn1 (Menin 1)
- Nap1 (Nucleosome assembly protein 1)
- Ndf (Nucleosome-destabilizing factor)
- NSD (Nuclear receptor binding SET domain protein)
- ocm (over compensating males)
- org-1 (optomotor-blind-related-gene-1)
- p53 (p53)
- pan (pangolin)
- pds5 (precocious dissociation of sisters 5)
- phol (pleiohomeotic like)
- PNUTS (Phosphatase 1 nuclear targeting subunit)
- Rad17 (Rad17)
- Rbf2 (Retinoblastoma-family protein 2)
- SA1 (Stromalin 1)
- SA2 (Stromalin 2)
- Set (Set)
- Set2 (SET domain containing 2)
- Smr (Smrter)
- Su(var)2-10 (Suppressor of variegation 2-10)
- Su(var)3-3 (Suppressor of variegation 3-3)
- TBPH (TAR DNA-binding protein-43 homolog)
- tbrd-1 (testis-specifically expressed bromodomain containing protein-1)
- tou (toutatis)
- Uxt (Uxt prefoldin-like subunit)

Genes annotated directly: located in, ISS (31):
Bre1 CG10336 CG12081 CG15160 CG17059 esc His1:CG31617 His1:CG33801 His1:CG33804 His1:CG33807 His1:CG33810 His1:CG33813 His1:CG33816 His1:CG33819 His1:CG33822 His1:CG33825 His1:CG33828 His1:CG33831 His1:CG33834 His1:CG33837 His1:CG33840 His1:CG33843 His1:CG33846 His1:CG33849 His1:CG33852
His1:CG33855 His1:CG33858 His1:CG33861 His1:CG33864 Smyd5 SmydA-8

Genes annotated directly: located in, IEA (14):
- Acf (ATP-dependent chromatin assembly factor large subunit)
- CG11247 (uncharacterized protein)
- CG1602 (uncharacterized protein)
- CG3407 (uncharacterized protein)
- CG4496 (uncharacterized protein)
- His3.3A (Histone H3.3A)
- His3.3B (Histone H3.3B)
- HmgZ (HMG protein Z)
- Opbp (Optix-binding protein)
- Phs (Phaser)
- scrt (scratch)
- Sf3b1 (Splicing factor 3b subunit 1)
- Ssrp (Structure specific recognition protein)
- Tip60 (Tat interactive protein 60kDa)

Complexes and other annotated entities (4):
- Chromatin assembly factor 1 complex: located in, IDA PMID:11533245
- Polycomb repressive complex 1, Psc variant: located in, NAS PMID:28778878
- Polycomb repressive complex 1, Su(Z)2 variant: located in, NAS PMID:28778878
- Polycomb repressive deubiquitinase complex: located in, IDA PMID:30258054

Further genes annotated to more specific terms (261):
Ada3, Boh1, His4:CG33905, Mgtor, His4r, simj, Myb, His2B:CG33872, ear, Rcd1, MRG15, Ctr9, Su(var)205, Boh2, Ada1-1, His2A:CG33832, Utx, His2B:CG33894, TfIIA-S, His4:CG33881, His2A:CG33835, His4:CG33871, Sbf, nej, Spt6,
Sirt1, His4:CG33879, Chrac-14, His2B:CG33896, CG32202, Orc2, His4:CG33899, Ing3, His4:CG33883, CG7379, EloA, CG10395, Hmr, pzg, MEP-1, His2B:CG33868, His4:CG33907, Atf-2, Nipped-A, lncRNA:roX1, His2B:CG33890, Su(var)3-7, mor, CG18004, Sap130,
His2B:CG33910, His2B:CG33878, CG10931, Chrac-16, CDK2AP1, Brms1, CG1894, HP5, E(Pc), Bicra, atms, His2B:CG33892, vtd, E(bx), His2B:CG33908, His2B:CG33906, His4:CG33893, His4:CG33869, His4:CG33887, CG33695, CG2129, CtBP, Arp5, msl-2, His2A:CG33850,
CG44774, Taf10, La, Hr83, e(y)3, Sgf11, msl-3, CG10555, Tlk, His2A:CG33808, dre4, SuUR, ADD1, CG8677, His2A:CG33820, lncRNA:roX2, l(3)neo38, comr, htk, polybromo, Parp1, His2A:CG33847, Bap170, DMAP1, His2B:CG33886,
His2B:CG33900, Ubc6, msl-1, Brd8, d4, chif, osa, His2B:CG33898, Bap111, Ing5, Lhr, crol, Taf9, woc, maca, His2A:CG33853, Bap55, Taf12, His2A:CG33862, His2A:CG33817, Arp8, Ada2a, Hmt4-20, Ski6, Sgf29,
His2A:CG33823, prod, HP4, His2B:CG33874, XNP, Snr1, Jasper, His2A:CG33826, His4:CG33873, mei-S332, His2B:CG33888, His2A:CG33844, Dp1, Nnk, BCL7-like, CG15356, e(y)2b, Ice1, His4:CG33885, Atac2, trx, His2B:CG33882, His2A:CG33865, Nurf-38, Taf10b,
gfzf, lin-52, snoRNA:U3:9B, Act5C, HP1c, Br140, lilli, His2B:CG33902, dgt1, Rbp1, His4:CG33889, Sf3b3, Saf6, Rcd5, D1, Moe, CG9899, rept, His2A:CG33841, His4:CG33891, His4:CG31611, Atxn7, Spt20, His2Av, not,
SMC1, CG8289, His2A:CG33829, CG11970, Sf3b5, dikar, His4:CG33895, MrgBP, His2A:CG33856, snoRNA:185, CG12659, Spt3, Spt7, His2A:CG33838, CG7137, Nipped-B, B52, Set1, YL-1, Trf2, MED17, MBD-like, His2B:CG33876, CG14220, D12,
mof, His2B:CG33870, pont, Brd7-9, Ada2b, His2B:CG33880, Bap60, His4:CG33903, His4:CG33897, caz, MTA1-like, His2A:CG31618, su(sable), Ada1-2, Act87E, dom, CG3815, nsl1, Taf6, Hcf, wds, neb, His2A:CG33859, M1BP, Atac1,
His2B:CG17949, blanks, Atac3, row, NC2beta, CG12316, Gas41, CG31917, Odj, Nup153, Usp7, moon, CG2652, His4:CG33875, His2B:CG33904, Rel, Mocs2B, Csl4, Eaf6, Gcn5, Act42A, del, mia, Chro, Su(var)3-9,
wda, HP1b, His2A:CG33814, Rif1, His4:CG33877, His4:CG33901, Su(var)2-HP2, His2B:CG33884, His4:CG33909, mu2, cid
